Gene list: SW1271
Species: Homo sapiens
Database: Harmonizome dataset CCLE Cell Line Gene Mutation Profiles
Description: disease: carcinoma; small cell lung cancer (Cell Line Ontology, CLO_0009184)
Set type: cell line
Association: gene-cell line associations by mutation of gene in cell line
Measurement: gene mutation by hybrid capture sequencing

Genes (183):
ACACA, ACSL6, ADAM10, ADAM17, ADAM28, ADAMTS19, ADAMTS20, ADARB2, ADGRB3, ADGRG4, AKAP12, AKAP6, ALPK2, ARFGEF1, ATRX, AURKC, BMP4, BRAF, BRCA1, BRIP1, BUB1B, CAD, CARD11, CDH2, CDK17,
CEP43, CHD8, CHL1, CIT, CLK4, CLTCL1, CNTN1, CNTN5, CSMD3, CTNNA2, CTTN, CYP19A1, DAPK1, DAPK2, DCLK3, DDR1, DDX10, DFFB, DNAH8, DNMT3B, DST, DUSP6, EDN1, EIF4E, EPHA6,
ETV1, F8, FANCI, FBN2, FGFR3, FLI1, FLT1, FMN2, FN1, FOXO3, GAK, GLI1, GLYATL2, GNAS, GPR141, GRIA3, HDAC8, HDLBP, HIF1A, HNF1A, HOXC13, IKZF3, IL21R, ILK, INSR,
ITGB8, ITK, JAK3, KALRN, KAT6A, KLK7, KMT2C, KTN1, LAMA1, LATS1, LATS2, LGR5, LMO2, LRGUK, LRP1, LRP1B, LRP2, LRRK2, MAF, MAK, MAML3, MAP3K1, MAP3K14, MAP3K8, MAP4K4,
MAPK10, MAPK3, MAPK7, MAPK8, MCF2, MECOM, MED13L, MMP2, MRE11, MSH2, MSH3, MYC, MYO18B, MYO3A, NAV3, NBN, NCAM1, NCAPD3, NCOA3, NEK3, NFKB2, NLRP10, NLRP3, NPR1, NR1H2,
NRAS, OLFM4, PCDH15, PDE4DIP, PDGFRA, PDK4, PER1, PEX5L, PGR, PIK3C2G, PRKCA, PRKCI, PRKCQ, PRKDC, PRKG1, RAD51B, RAPGEF2, RASA3, RASGRF1, RECQL4, RHPN2, RIMS2, ROS1, RPS6KA5, RPS6KB2,
SACS, SCD, SLC14A1, SLC22A3, SMARCA4, SOX2, SPTAN1, STK10, TAF1L, TBCK, TBX18, TCF12, TENM1, TGFB2, TLE1, TLR7, TMEM123, TMEM200A, TMPO, TNFRSF10B, TNIK, TNRC6B, TP53, TRAF6, TRPM6,
TRPS1, TTN, ULK2, UNC13C, VEGFC, WRN, ZNF521, ZNF668
